hsa-miR-194
Homo sapiens, Harmonizome dataset TargetScan Predicted Nonconserved microRNA Targets

Link: http://www.targetscan.org/cgi-bin/targetscan/vert_70/targetscan.cgi?mirg=hsa-miR-194
Set type: microRNA
Association: target gene-microRNA associations predicted using nonconserved miRNA seed sequences
Measurement: association by computational motif search

Genes (366):
FAM76A, TCAIM, PEG10, TMEM108, SLC28A1, CCNJ, FLI1, LAMP2, RUFY2, IPO4, ZNF615, NVL, LINC02902, TMBIM4, TLCD5, DENND4C, RNASE6, ZFAND5, THAP10, VN1R1, ZNF177, NLGN4Y, FZD6, GDAP2, SLC39A6,
DOCK8, LRCH2, TCEAL4, MTMR2, DISC1, ZBBX, RAB33B, ANGPTL1, ADAM2, LURAP1L, WDR49, ZNF559-ZNF177, TSPAN1, ATP2C1, PELO, SLK, INPP4A, HECTD2, SRA1, SOX3, MPEG1, SPATA6, ST13, ECT2, NIPSNAP3B,
TMEM161B, CLEC2A, SP3, CAMSAP2, INPP5K, TEX30, NAPG, TDRD9, GTPBP8, H2BC5, FOXR2, MCCC2, SMKR1, CCPG1, TRAPPC13, ZNF483, CPED1, CHORDC1, SF3B4, RSF1, SRGN, KLHL11, SFRP2, WDR33, ABHD13,
FMO2, GORAB, CD44, RPL17-C18orf32, BRMS1L, FGA, B4GALT4, NUF2, CBLN2, TASOR2, HOXA4, IVNS1ABP, INTS10, C18orf32, PER3, JKAMP, PCDH15, VANGL1, RAB3GAP2, ZFP91, SRI, IL22RA2, LIMD1, TECPR2, WWP1,
FZD3, ZNF71, ARHGAP6, IL17D, TTC23, TMEM80, RAD51, EMCN, ELOVL6, LCA5, PKD2L2, CDK13, ZNF607, CEP44, CHST10, ZMAT1, HDAC8, NEMP1, ATE1, SPAG16, MPZL2, SLCO2A1, SIX6, HHLA2, MRPL15,
STRBP, TUSC3, MAP2, MROH9, TPH1, MAGEA8, XPNPEP3, MLLT3, PTCH1, CMTM6, OR51E2, ATP13A3, CSE1L, GIMAP1, CERKL, HOXB3, GYPA, POLR3K, RNASE7, SP100, FBXW2, ABCB10, NSUN7, PCBD1, AP4E1,
RRAGD, PTPRK, CAPN7, MTHFD2L, BNC1, KMT5B, TTPAL, RPL31, ATM, AASS, CD83, NNT, AASDHPPT, SLC15A4, SDCBP, SRP72, LGI1, ZNF345, LEMD3, PRMT3, JADE1, CEP63, BIRC6, TMEM221, CHRNA5,
KRT6A, SLC35D4, MSTN, PPT1, EOMES, CHMP4C, CLXN, SLC5A12, CFL2, ATP5F1E, BPIFC, RNF157, CYP27C1, STAU2, SEC31B, SREK1IP1, SEPTIN6, GSTT2B, SLCO1B1, PCGF6, ATP8B4, ARL14EP, NTNG1, GATB, ARHGEF28,
TRMT1L, ABHD10, GSTT2, ITCH, TMEM106B, DIP2C, OPA3, GPR63, FERMT2, METAP2, ZNF527, GRB10, RIOX2, KAT6B, GPX5, TBC1D1, DLD, PTPN20, SLC6A20, PIGH, TIPARP, MEP1A, ENPP4, CHTOP, DSCC1,
SEH1L, SETD3, PER1, PARP11, U2SURP, GXYLT1, TCIM, UFD1, RFX7, KRT25, WDCP, GAD1, PLEKHA2, CDK12, ZNF641, ERICH3, PLXNC1, TRIM36, GPR107, ADRA1A, PTPN2, GUCY1B1, PLEKHF2, SLC7A14, PIP4K2C,
ZFP62, ZNF155, PKHD1, BTF3L4, SFXN3, CKS1B, PTPRZ1, SLBP, CALHM4, AP5B1, PAIP2, TMEM65, CALU, ACP5, C6orf120, PNMA8A, PPAT, ENTPD4, MTCL1, PXDN, UNKL, CAPZA1, PLD6, DIPK1A, PRC1,
DGLUCY, DARS1, EFHC2, FAM184A, GJB2, WDR20, SUDS3, SDR42E1, MCOLN3, FAM227A, ZKSCAN2, TLK1, ZNF585B, IRF8, USP6NL, TNRC6A, TRMT2A, GRAMD1C, ITGA9, PPM1E, LRRFIP1, PXYLP1, WDFY1, UBLCP1, NADK2,
RUFY3, LPXN, WDR37, DCP2, ACAD9, ZNF585A, C18orf54, SRSF3, COMMD9, RAB35, KRT75, KCTD7, NUCLEOLIN, EPB41L5, MAGT1, VPS13C, RIMBP2, RAB3B, HGSNAT, NR1D2, RLIM, SCAMP1, SLC25A27, IP6K2, TCEA1,
RAMAC, TCOF1, RASAL2, H2BW2, JAKMIP3, UBE2D3, RAB5A, KIAA1210, LCOR, SERTAD2, CHN1, OTUD6B, SLC2A13, MAST4, SUOX, MTF2, CASP7, NIBAN1, BNC2, KARS1, GAL3ST3, PRKRA, SPIDR, VPS13B, HLA-DPB1,
MRPL2, POLK, WRN, LANCL1, GABRB2, LIAT1, ARPP19, RBM39, VDAC2, OTUD7B, DNAJB4, CUL4A, SEC23B, LYST, SPIN4, CAPRIN1
